RUNX2 (Homo sapiens): relations recorded in MSigDB transcription factor motif sets

RUNX2 controls expression of ABCD4; ACIN1; ADAMTS8; ADGRB2; AFF4; AGO1; AGPAT4; AKAP13; AKAP8; AKT2; AMD1; APCDD1L; APOBR; ARF3; ASCL4; ATP2A2; ATP6V0A1; ATP6V0A4; AZIN1; BCL6; BLOC1S1; BRPF1; C11orf42; C14orf119; C1QTNF6.
RUNX2 controls expression of CACNA2D3; CASS4; CCDC177; CCDC91; CELF4; CEP70; CHN1; CHSY1; CLCN3; CNIH3; CNPY4; CNTD1; COA3; COL2A1; COMMD3; CORO1C; CPA2; CSF2; CSNK1G3; CSNK2B; CXCR5; CYP2A7; DAB2; DACH2; DKK1.
RUNX2 controls expression of DLX2; DMPK; DPH1; DPYSL5; DUSP13B; DYRK1B; EDC4; ELAVL2; ELAVL3; EMSY; ERG; ETF1; EVA1A; EVI2A; FAM13C; FAM53B; FDCSP; FERMT2; FGD1; FGF10; FGF4; FGFR1; FLT3; FST; GARIN3.
RUNX2 controls expression of GPANK1; GPBP1L1; GPD1; GPR15; GPRC5C; GPX1; GREB1L; GRHL3; HAPLN1; HEY1; HIPK1; HNRNPUL1; HOXA5; HOXB3; HOXB4; HOXB5; HOXB6; HOXD10; HP; HPCAL1; HSP90B1; ID2; IDO1; IFNG; IL16.
RUNX2 controls expression of IL17A; IL17F; IL1RAPL1; IL3; IL7R; INHBA; ITGA10; ITPR1; JMJD1C; KCNJ1; KCNMA1; KCNV2; KCTD15; KDM5C; KLHL5; KMT2E; KRAS; KRT10-AS1; KTN1; LEMD2; LINC00314; LINC00955; LMO3; LMOD1; LPXN.
RUNX2 controls expression of LRATD1; LRTM1; LUC7L3; MACROH2A1; MANEAL; MAP1LC3A; MAP3K13; MEX3B; MGP; MINDY2; MMP13 [PMID 23389849]; MMP14; MND1; MRPL14; MSI2; MSRA; MTF1; MTMR11; MTMR3; MTMR4; MYOCD; NCAM1; NDNF; NEUROD1; NEUROD2.
RUNX2 controls expression of NGEF; NIBAN3; NKX2-1; NKX2-2; NLK; NOB1; NOL4; NOL4L; NRAS; NSMCE1; NUDT3; OLIG3; OMG; OTOGL; OTP; P2RY10; PAFAH1B1; PAPOLG; PAX1; PCDHA1; PCSK5; PEA15; PHF12; PHF6; PI15.
RUNX2 controls expression of PICALM; PIGV; PIK3R3; PITX2; PLEKHA6; POU2F1; PPP1R12C; PPP1R14C; PRDM10; PROK2; PROKR1; PRRG4; PRRX1; PTPN22; PURG; RAB11B; RAB27A; RBMXL2; RDH5; REL; RGMA; RGS14; RHOQ; RIN1; RNF122.
RUNX2 controls expression of ROGDI; RPA2; RPP21; RUNX1; SAP30L; SDF2L1; SGK1; SIN3A; SIRT1; SKIDA1; SLA2; SLC26A6; SLC26A7; SLC31A2; SLC6A9; SLC8A1; SMAD9; SOX2; SPAG9; SPIB; SPINK5; SREBF2; SRP14; SRRM1; SRSF6.
RUNX2 controls expression of SRSF8; STAG1; STC1; STC2; SUPT16H; SWT1; SYNE1; TAF6; TBX5; TCF12; TCF4; THAP7; TMEM86A; TOB1; TP63; TRAF4; TRMT1L; TSC22D1; TSC22D3; TSGA10; TSPAN17; TULP4; TWF1; UMOD; VPS45.
RUNX2 controls expression of WNT6; WNT7B; WRN; ZBED10P; ZBTB18; ZBTB8A; ZDHHC9; ZHX2; ZIC1; ZIC4; ZNF362; ZNF485; ZNF532; ZNF654; ZNF775.
RUNX2 has its expression controlled by CBFA2T2; CBFA2T3; FOXA2; FOXI1; FOXJ2; FOXL1; FOXO4; GATA6; MAX; MYC; MYCN; RUNX1; SMAD1; STAT4; STAT5A.